GO term: positive regulation of lipopolysaccharide-mediated signaling pathway
Species: Sus scrofa
Database: Gene Ontology annotations
Description: Any process that activates or increases the frequency, rate or extent of signaling in response to detection of lipopolysaccharide.
Identifier: GO:0031666
Synonyms: positive regulation of lipopolysaccharide-mediated signalling pathway; positive regulation of LPS-mediated signaling pathway; up regulation of lipopolysaccharide-mediated signaling pathway; up-regulation of lipopolysaccharide-mediated signaling pathway; upregulation of lipopolysaccharide-mediated signaling pathway
Parent terms: is a positive regulation of response to biotic stimulus; is a positive regulation of signal transduction; is a regulation of lipopolysaccharide-mediated signaling pathway; is a positive regulation of response to external stimulus
Regulates: positively regulates lipopolysaccharide-mediated signaling pathway
Aspect: biological process
Evidence codes: IBA biological aspect of ancestor; IEA electronic annotation

Genes annotated directly (2):
- LY86 (lymphocyte antigen 86): involved in, IBA
- SCIMP (SLP adaptor and CSK interacting membrane protein): involved in, IBA; IEA

Genes annotated directly: involved in, IEA (6):
BMP6, CD180, MIF, PRKCA, PTPN11, TRAF6
